GO0000940 condensed chromosome outer kinetochore
Homo sapiens, miEAA, miRWalk GO mature

microRNAs (17):
hsa-let-7a-5p hsa-let-7e-5p hsa-miR-1-3p hsa-miR-122-5p hsa-miR-1226-3p hsa-miR-124-3p hsa-miR-1301-3p hsa-miR-16-5p hsa-miR-192-5p hsa-miR-193b-3p hsa-miR-215-5p hsa-miR-22-3p hsa-miR-328-3p hsa-miR-373-3p hsa-miR-375-3p hsa-miR-877-5p hsa-miR-93-3p
